Organism: Homo sapiens
Source: DIANA-TarBase v9

Targets supported by HITS-CLIP (2):
- ANP32E (acidic nuclear phosphoprotein 32 family member E)
- STIP1 (stress induced phosphoprotein 1)

Targets supported by Microarrays (1):
- MGMT (O-6-methylguanine-DNA methyltransferase)

Targets supported by PAR-CLIP (17):
ANP32A, CAPRIN1, CTNNB1, DHX9, ELOVL5, EMP1, HMGA2, IER5L, PI4KB, RBM17, SLC35A5, SLC38A2, SMC5, SOCS3, SYPL1, TCP1, YME1L1

microRNA: hsa-miR-561-3p
